Organism: Homo sapiens
Source: Harmonizome dataset HMDB Metabolites of Enzymes
Set type: metabolite
Association: protein-metabolite associations by manual literature curation
Measurement: association by literature curation

Genes (34):
APOA1 APOA4 APOA5 APOB APOC3 APOE CD36 CEL CES1 CETP CPT1A CPT1B CPT2 DGAT1 DGAT2 LIPA LIPC LIPE LIPF LIPG LPL MGLL MOGAT1 MOGAT2 MOGAT3
MTTP P4HB PLB1 PNLIP PNLIPRP1 PNLIPRP2 PNPLA3 PNPLA4 SLC27A1

Set: TG(18:3(6Z,9Z,12Z)/22:1(13Z)/22:4(7Z,10Z,13Z,16Z))
Link: http://www.hmdb.ca/metabolites/HMDB53032
